# ERAD pathway (GO:0036503)

Organism: Homo sapiens
Source: miEAA, GO Annotations indirect mature

microRNAs (289):
hsa-let-7a-5p, hsa-let-7b-5p, hsa-let-7c-5p, hsa-miR-100-5p, hsa-miR-101-5p, hsa-miR-106a-5p, hsa-miR-106b-5p, hsa-miR-1197, hsa-miR-1207-5p, hsa-miR-1226-3p, hsa-miR-124-3p, hsa-miR-1255a, hsa-miR-1255b-2-3p, hsa-miR-1255b-5p, hsa-miR-125a-3p, hsa-miR-125b-5p, hsa-miR-127-3p, hsa-miR-1273h-5p, hsa-miR-1277-5p, hsa-miR-1285-3p, hsa-miR-1292-5p, hsa-miR-1296-5p, hsa-miR-1301-3p, hsa-miR-1301-5p, hsa-miR-1303,
hsa-miR-130b-5p, hsa-miR-1324, hsa-miR-1343-5p, hsa-miR-139-5p, hsa-miR-141-3p, hsa-miR-149-3p, hsa-miR-155-5p, hsa-miR-16-5p, hsa-miR-17-5p, hsa-miR-181a-5p, hsa-miR-1827, hsa-miR-186-5p, hsa-miR-18a-3p, hsa-miR-18a-5p, hsa-miR-18b-5p, hsa-miR-190a-3p, hsa-miR-191-5p, hsa-miR-192-5p, hsa-miR-193b-5p, hsa-miR-196a-3p, hsa-miR-196a-5p, hsa-miR-199a-5p, hsa-miR-19a-3p, hsa-miR-19b-3p, hsa-miR-200a-3p,
hsa-miR-202-5p, hsa-miR-208a-5p, hsa-miR-208b-5p, hsa-miR-20a-5p, hsa-miR-20b-5p, hsa-miR-21-5p, hsa-miR-2110, hsa-miR-212-5p, hsa-miR-214-3p, hsa-miR-215-5p, hsa-miR-218-5p, hsa-miR-222-3p, hsa-miR-24-3p, hsa-miR-25-3p, hsa-miR-2682-3p, hsa-miR-26b-5p, hsa-miR-27a-3p, hsa-miR-27b-3p, hsa-miR-27b-5p, hsa-miR-28-3p, hsa-miR-296-3p, hsa-miR-298, hsa-miR-29a-3p, hsa-miR-29a-5p, hsa-miR-29b-3p,
hsa-miR-29c-3p, hsa-miR-302a-5p, hsa-miR-30a-3p, hsa-miR-30a-5p, hsa-miR-30b-3p, hsa-miR-30b-5p, hsa-miR-30c-1-3p, hsa-miR-30c-2-3p, hsa-miR-30c-5p, hsa-miR-30d-5p, hsa-miR-30e-5p, hsa-miR-3120-5p, hsa-miR-3122, hsa-miR-3124-3p, hsa-miR-3125, hsa-miR-3135a, hsa-miR-3141, hsa-miR-3150a-3p, hsa-miR-3152-5p, hsa-miR-3160-3p, hsa-miR-3173-3p, hsa-miR-3175, hsa-miR-3179, hsa-miR-3185, hsa-miR-3187-3p,
hsa-miR-3187-5p, hsa-miR-3195, hsa-miR-3197, hsa-miR-32-5p, hsa-miR-3202, hsa-miR-320a-3p, hsa-miR-320c, hsa-miR-335-5p, hsa-miR-33a-5p, hsa-miR-345-3p, hsa-miR-3609, hsa-miR-361-3p, hsa-miR-361-5p, hsa-miR-3646, hsa-miR-3662, hsa-miR-3664-5p, hsa-miR-3689a-3p, hsa-miR-3689b-3p, hsa-miR-3689c, hsa-miR-3692-3p, hsa-miR-383-3p, hsa-miR-383-5p, hsa-miR-3913-5p, hsa-miR-3916, hsa-miR-3960,
hsa-miR-423-3p, hsa-miR-423-5p, hsa-miR-424-5p, hsa-miR-4257, hsa-miR-4283, hsa-miR-4285, hsa-miR-4300, hsa-miR-4432, hsa-miR-4433a-3p, hsa-miR-4433b-5p, hsa-miR-4435, hsa-miR-4436b-5p, hsa-miR-4467, hsa-miR-4468, hsa-miR-4471, hsa-miR-4508, hsa-miR-4509, hsa-miR-450a-1-3p, hsa-miR-450a-2-3p, hsa-miR-4522, hsa-miR-4649-3p, hsa-miR-4665-3p, hsa-miR-4668-5p, hsa-miR-4701-5p, hsa-miR-4707-5p,
hsa-miR-4710, hsa-miR-4728-5p, hsa-miR-4733-3p, hsa-miR-4735-3p, hsa-miR-4738-3p, hsa-miR-4744, hsa-miR-4747-5p, hsa-miR-4755-3p, hsa-miR-4762-5p, hsa-miR-4763-3p, hsa-miR-4767, hsa-miR-4768-3p, hsa-miR-4772-5p, hsa-miR-4774-3p, hsa-miR-4793-3p, hsa-miR-4796-3p, hsa-miR-4797-5p, hsa-miR-483-5p, hsa-miR-484, hsa-miR-486-3p, hsa-miR-499a-5p, hsa-miR-500a-3p, hsa-miR-5011-5p, hsa-miR-503-5p, hsa-miR-508-5p,
hsa-miR-5090, hsa-miR-5093, hsa-miR-5187-3p, hsa-miR-5189-5p, hsa-miR-5192, hsa-miR-5196-5p, hsa-miR-519d-3p, hsa-miR-520f-5p, hsa-miR-526b-3p, hsa-miR-532-5p, hsa-miR-541-3p, hsa-miR-543, hsa-miR-548ac, hsa-miR-548ah-5p, hsa-miR-548as-3p, hsa-miR-548bb-3p, hsa-miR-548d-3p, hsa-miR-548h-3p, hsa-miR-548s, hsa-miR-548z, hsa-miR-549a-3p, hsa-miR-551b-5p, hsa-miR-552-5p, hsa-miR-5587-3p, hsa-miR-5591-3p,
hsa-miR-5591-5p, hsa-miR-562, hsa-miR-588, hsa-miR-590-5p, hsa-miR-6090, hsa-miR-612, hsa-miR-6132, hsa-miR-6134, hsa-miR-615-3p, hsa-miR-619-3p, hsa-miR-625-3p, hsa-miR-6502-5p, hsa-miR-6509-3p, hsa-miR-6510-3p, hsa-miR-6512-3p, hsa-miR-6513-5p, hsa-miR-654-5p, hsa-miR-660-5p, hsa-miR-661, hsa-miR-6720-5p, hsa-miR-6721-5p, hsa-miR-6726-5p, hsa-miR-6727-5p, hsa-miR-6729-3p, hsa-miR-6731-5p,
hsa-miR-6732-3p, hsa-miR-6757-5p, hsa-miR-6763-3p, hsa-miR-6763-5p, hsa-miR-6765-5p, hsa-miR-6769a-5p, hsa-miR-6769b-5p, hsa-miR-6775-5p, hsa-miR-6779-5p, hsa-miR-6780a-5p, hsa-miR-6781-3p, hsa-miR-6785-5p, hsa-miR-6788-5p, hsa-miR-6789-3p, hsa-miR-6799-5p, hsa-miR-6805-5p, hsa-miR-6810-5p, hsa-miR-6814-5p, hsa-miR-6819-3p, hsa-miR-6825-5p, hsa-miR-6827-5p, hsa-miR-6832-3p, hsa-miR-6836-5p, hsa-miR-6846-5p, hsa-miR-6847-5p,
hsa-miR-6848-5p, hsa-miR-6849-3p, hsa-miR-6857-5p, hsa-miR-6859-5p, hsa-miR-6860, hsa-miR-6871-5p, hsa-miR-6877-3p, hsa-miR-6883-5p, hsa-miR-6888-3p, hsa-miR-6891-5p, hsa-miR-708-3p, hsa-miR-7106-3p, hsa-miR-7106-5p, hsa-miR-7153-3p, hsa-miR-7154-3p, hsa-miR-7160-5p, hsa-miR-766-3p, hsa-miR-7703, hsa-miR-7851-3p, hsa-miR-7854-3p, hsa-miR-7855-5p, hsa-miR-7977, hsa-miR-8059, hsa-miR-8072, hsa-miR-8085,
hsa-miR-8087, hsa-miR-887-5p, hsa-miR-888-5p, hsa-miR-889-3p, hsa-miR-892c-5p, hsa-miR-920, hsa-miR-92a-1-5p, hsa-miR-92a-2-5p, hsa-miR-92a-3p, hsa-miR-92b-3p, hsa-miR-93-5p, hsa-miR-935, hsa-miR-939-3p, hsa-miR-939-5p
